GO term: mating behavior
Species: Xenopus tropicalis
Database: Gene Ontology annotations
Description: The behavioral interactions between organisms for the purpose of mating, or sexual reproduction resulting in the formation of zygotes.
Identifier: GO:0007617
Synonyms: mating behaviour
Parent terms: is a reproductive behavior
Aspect: biological process
Evidence codes: IBA biological aspect of ancestor

Genes annotated directly (2):
- fbxw8 (F-box and WD repeat domain containing 8): involved in, IBA
- th2 (tyrosine hydroxylase 2): involved in, IBA
